GO term: amyloid fibril formation
Species: Mus musculus
Database: Gene Ontology annotations
Description: The generation of amyloid fibrils, insoluble fibrous protein aggregates exhibiting beta sheet structure, from proteins.
Identifier: GO:1990000
Parent terms: is a protein metabolic process; is a supramolecular fiber organization
Aspect: biological process
Evidence codes: IDA direct assay; IEA electronic annotation; ISO sequence orthology; ISS sequence or structural similarity

Genes annotated directly (5):
- Cstb (cystatin B): involved in, IEA
- Ripk1 (receptor (TNFRSF)-interacting serine-threonine kinase 1): involved in, ISS (happens during necroptotic process); IEA; ISO
- Ripk3 (receptor-interacting serine-threonine kinase 3): involved in, ISS (happens during necroptotic process); IEA; ISO
- Serf1 (small EDRK-rich factor 1): involved in, IEA
- Cd36 (CD36 molecule): involved in, IDA PMID:23812099

Genes annotated directly: involved in, ISO (7):
- Vhl (von Hippel-Lindau tumor suppressor)
- Mapt (microtubule-associated protein tau)
- Iapp (islet amyloid polypeptide)
- Emd (emerin)
- App (amyloid beta precursor protein)
- Cdkn2a (cyclin dependent kinase inhibitor 2A)
- Snca (synuclein, alpha)

Genes annotated directly: involved in, IEA; ISO (8):
- Camp (cathelicidin antimicrobial peptide)
- Nup153 (nucleoporin 153)
- Mdm2 (MDM2 proto-oncogene)
- B2m (beta-2 microglobulin)
- Tardbp (TAR DNA binding protein)
- Fus (fused in sarcoma)
- Cdsn (corneodesmosin)
- Gsn (gelsolin)
